Gene list: positive regulation of macroautophagy (GO:0016239)
Species: Drosophila melanogaster
Database: FlyEnrichr library GO Biological Process GeneRIF Predicted zscore
Set type: genes predicted for the term from their co-expression with genes already linked to it

Genes (61):
asp, Bap170, bin3, BRWD3, Chd1, cmet, cnk, Dcr-1, dx, E(bx), east, enok, Ge-1, Girdin, H, hang, hop, hyd, Ino80, kto, mask, mei-41, Mi-2, mld, mop,
msk, msps, Mgtor, mus101, nej, Nup153, Nup154, Nup214, Nup358, Nup98-96, osa, pcm, pds5, Polr2A, POSH, pps, Ranbp21, RhoGEF2, rictor, rig, Rme-8, rno, rod, Rok, sktl,
SMC1, Sos, Spc105R, Su(z)12, Sym, tefu, Top3alpha, trr, Uba1, wge, woc
